Gene set: Acrocephalosyndactylia
Species: Homo sapiens
Database: Enrichr library Jensen DISEASES
Set type: genes associated with a disease
Resource: http://diseases.jensenlab.org/

Genes (14):
- ARID1B (AT-rich interaction domain 1B)
- EFNB1 (ephrin B1)
- FERD3L (Fer3 like bHLH transcription factor)
- FGF10 (fibroblast growth factor 10)
- FGF2 (fibroblast growth factor 2)
- FGFR1 (fibroblast growth factor receptor 1)
- FGFR2 (fibroblast growth factor receptor 2)
- FGFR3 (fibroblast growth factor receptor 3)
- MSX2 (msh homeobox 2)
- PGAM2 (phosphoglycerate mutase 2)
- POLR1F (RNA polymerase I subunit F)
- RAB23 (RAB23, member RAS oncogene family)
- SNX13 (sorting nexin 13)
- TWIST1 (twist family bHLH transcription factor 1)
